Organism: Homo sapiens
Source: Harmonizome dataset CTD Gene-Chemical Interactions
Set type: chemical
Association: gene-chemical associations by manual literature curation
Measurement: association by literature curation

Genes (48):
ILK, ABCC2, HSD11B1, HDAC2, TNF, MTHFR, JUN, GLRX, CAT, FOLR2, CREB1, ABCC1, PRDX1, CCND1, MARCKS, MAPK1, CXCL2, MAPK3, NR3C1, BDNF, MTF1, PCNA, CASP1, PRKCD, HMOX1,
ESR1, CRH, MAPK9, CDKN1B, CDC25C, IVL, CDKN2A, NFE2L2, GAPDH, MYCN, IL1A, NOS2, GLB1, NQO1, PTEN, CTNNB1, DCP1A, GSR, MAPK8, CDC25B, DDIT3, PRPH, SQSTM1

Gene list: sodium arsenate
An inorganic sodium salt composed from sodium cations and arsenate anions in a 3:1 ratio. (Chemical Entities of Biological Interest Ontology, CHEBI_84070)
Link: http://ctdbase.org/detail.go?type=chem&acc=C009277
